GO term: negative regulation of adenylate cyclase-activating adrenergic receptor signaling pathway
Species: Canis lupus familiaris
Database: Gene Ontology annotations
Description: Any process that stops, prevents, or reduces the frequency, rate or extent of an adenylate cyclase-activating adrenergic receptor protein signaling pathway activity. An adrenergic receptor signaling pathway is the series of molecular signals generated as a consequence of an adrenergic receptor binding to one of its physiological ligands.
Identifier: GO:0071878
Synonyms: negative regulation of adrenergic receptor signaling pathway; negative regulation of adrenergic receptor signalling pathway
Parent terms: is a negative regulation of adenylate cyclase-activating G protein-coupled receptor signaling pathway
Regulates: negatively regulates adenylate cyclase-activating adrenergic receptor signaling pathway
Aspect: biological process
Evidence codes: IBA biological aspect of ancestor; IEA electronic annotation

Genes annotated directly (3):
- LOC119864477 (CREB-regulated transcription coactivator 3-like): involved in, IBA
- CRTC3 (CREB regulated transcription coactivator 3): involved in, IBA
- ATP2B4 (ATPase plasma membrane Ca2+ transporting 4): involved in, IEA
